# KCNK5

Organism: Homo sapiens
Source: miEAA, miRTarBase mature

microRNAs (95):
hsa-miR-1-5p, hsa-miR-1207-5p, hsa-miR-1236-3p, hsa-miR-1253, hsa-miR-1273h-5p, hsa-miR-1302, hsa-miR-150-5p, hsa-miR-154-3p, hsa-miR-1827, hsa-miR-2115-3p, hsa-miR-212-5p, hsa-miR-214-3p, hsa-miR-24-3p, hsa-miR-28-3p, hsa-miR-29b-1-5p, hsa-miR-29b-2-5p, hsa-miR-302b-5p, hsa-miR-302d-5p, hsa-miR-3065-5p, hsa-miR-30b-3p, hsa-miR-30c-1-3p, hsa-miR-30c-2-3p, hsa-miR-3122, hsa-miR-3189-3p, hsa-miR-329-3p,
hsa-miR-335-5p, hsa-miR-34b-3p, hsa-miR-3529-3p, hsa-miR-3613-3p, hsa-miR-3619-5p, hsa-miR-362-3p, hsa-miR-362-5p, hsa-miR-3665, hsa-miR-3689a-3p, hsa-miR-3689b-3p, hsa-miR-3689c, hsa-miR-371a-5p, hsa-miR-371b-5p, hsa-miR-372-5p, hsa-miR-373-5p, hsa-miR-383-3p, hsa-miR-3913-5p, hsa-miR-4270, hsa-miR-4284, hsa-miR-4298, hsa-miR-4300, hsa-miR-4428, hsa-miR-4434, hsa-miR-4441, hsa-miR-4487,
hsa-miR-4514, hsa-miR-4516, hsa-miR-4533, hsa-miR-4680-5p, hsa-miR-4747-5p, hsa-miR-4753-3p, hsa-miR-4763-3p, hsa-miR-4768-5p, hsa-miR-4769-3p, hsa-miR-4793-5p, hsa-miR-487a-3p, hsa-miR-5003-3p, hsa-miR-500b-5p, hsa-miR-504-3p, hsa-miR-513a-5p, hsa-miR-5196-5p, hsa-miR-552-5p, hsa-miR-5590-5p, hsa-miR-5591-5p, hsa-miR-564, hsa-miR-5703, hsa-miR-602, hsa-miR-616-5p, hsa-miR-6165, hsa-miR-6515-3p,
hsa-miR-657, hsa-miR-6726-5p, hsa-miR-6754-5p, hsa-miR-6776-3p, hsa-miR-6779-5p, hsa-miR-6780a-5p, hsa-miR-6788-5p, hsa-miR-6808-5p, hsa-miR-6809-3p, hsa-miR-6817-5p, hsa-miR-6833-3p, hsa-miR-6893-5p, hsa-miR-7161-3p, hsa-miR-761, hsa-miR-7977, hsa-miR-8485, hsa-miR-887-5p, hsa-miR-920, hsa-miR-940, hsa-miR-9500
